GWAS Catalog 2025
Organism: Homo sapiens
Source: Enrichr
Each entry lists genes mapped to variants associated with a trait.

## CHRONIC MYELOID LEUKEMIA
Genes: MTHFD1L, WSB1, AKAP12, RMND1, ZBTB2, ESR1, CCDC170

## CYSTIC FIBROSIS SEVERITY
Genes: HLA-DRA, APIP, AGTR2, AHRR, EHF, SLC8A3, CDH8

## ASTHMA (SEX INTERACTION)
Genes: ERBB4, RAP1GAP2, RAB11FIP2, SLC22A4, IRF1

## GLIOBLASTOMA (AGE-STRATIFIED)
Genes: EGFR, TP53, RTEL1, CDKN2B, TERT

## OTITIS MEDIA (RECURRENT)
Genes: HIPK4, PRX, PLD3, SERTAD1, SERTAD3, BLVRB

## CONJUNCTIVAL UV AUTOFLUORESCENCE (CUVAF)
Genes: DIPK2A, SLC1A5, MSANTD3, SPAG9, NME1, HDAC7

## FINGER OSTEOARTHRITIS SEVERITY (HAND KLSUM)
Genes: MGP, ERP27, CCDC91, PSMG1, ETS2, STXBP6, NOVA1

## COMPUTER VISION SYNDROME
Genes: ANO5, TRABD2B, RDX, MAGI2, RBFOX3, PTGDR, SLC44A3, SDK1

## ADULT HEARING DIFFICULTY
Genes: ISG20, TTBK1, DNPH1, ZNF318, CRIP3, SLC22A7, CUL9, TRIOBP

## FOURTH VENTRICLE VOLUME
Genes: CWF19L2, ZNF660, MBD5, MIPEP, BICD1, ATP10D

## PNEUMOCOCCAL BACTEREMIA
Genes: CFAP92, OR6P1, DOCK7, LAMB4, DOCK2, CCN4

## VISCERAL ADIPOSE TISSUE
Genes: KCNK9, EFR3A, GRAMD2B, ROBO1, ADCY8

## SKIN SENSITIVITY TO SUN
Genes: ASIP, SLC45A2, RALY, MC1R, TYR, HERC2

## S-PHENYLMERCAPTURIC ACID LEVELS IN SMOKERS
Genes: SLC2A11, DERL3, GSTT2, GSTT1, CABIN1, GSTT4, DDTL

## END-STAGE RENAL DISEASE
Genes: CENPP, ARHGEF10, DCAF4, DLGAP2, MBNL1, APOL1

## BIPOLAR DISORDER OR MDD
Genes: THOC1, DMTF1, ANK3, COLEC12, TMEM243, CACNA1C, SYNE1, FAT4

## HEPATITIS B SURFACE ANTIGEN SEROCLEARANCE IN CHRONIC HEPATITIS B INFECTION
Genes: DTX4, HOXA13, CMYA5, MPEG1, EVX1, MTX3

## ORTHOSTATIC HYPOTENSION
Genes: PIK3AP1, STAR, CTNNA2, MYLK4, ACTBL2

## PLASMA CLUSTERIN LEVELS
Genes: ANO2, THNSL2, MTF2, PTPRD, EDNRA, GRM7

## FOOD ANTIGEN IGG LEVELS
Genes: NOTCH4, ARMC9, GPR65, HLA-DRA, TSN, BTNL2, CREB1, KCNK10

## LIVER DISEASE BIOMARKER
Genes: UGT1A7, UGT1A5, UGT1A8, UGT1A4, UGT1A6, UGT1A9, UGT1A3, UGT1A10

## CERAMIDE LEVELS (C22:0)
Genes: CTIF, EYS, GCSAML, HNF1A, LEMD1, SPTLC3, SDK1

## TRIIODOTHYRONINE LEVELS
Genes: ERBB4, PRKCE, AGBL1, RAB38, EPHB2

## BODY COMPOSITION TRAITS
Genes: BRINP2, SEC16B, COBLL1, SLC17A1, PRKCA, NEGR1, TRPM7

## CAUDATE NUCLEUS VOLUME
Genes: BBS12, KIAA1958, GMDS, WDR41, PDE8B, MOK, LIN9, MYT1L

## SKIN COLOUR SATURATION
Genes: IRF4, ASIP, SLC45A2, RALY, MC1R, OCA2, HERC2

## BODY FAT PERCENTAGE AND T2D (PAIRWISE)
Genes: ADCY5, PPARG, KLF14, CDC123, CENPW, TCF7L2, ARAP1

## NON-RESPONSE TO ANTIDEPRESSANTS AND DEPRESSION
Genes: PTPRD, TSLIG3A, KCNJ15, ERG, KAZN, RASGRP3

## NEG URGENCY
Genes: ADGRB3, FN1, CACNA1I, MC2R, CSMD1, ZNF519

## URINARY BLADDER CANCER
Genes: MYC, TMEM129, FGFR3, POU5F1B, SLBP, TP63, TACC3, JAG1

## ELECTRODERMAL ACTIVITY
Genes: COL4A6, ANKS1B, NRXN3, ARHGAP15, SNAP91

## WHITE MATTER INTEGRITY
Genes: EPS15L1, ADAM7, CRBN, GNA12, TMEM239, CARD11, ADAMTS18

## AMYLOID A SERUM LEVELS
Genes: HPS5, GTF2H1, SAA1, LDHA, LDHC

## OTITIS MEDIA (CHRONIC)
Genes: HIPK4, PRX, PLD3, SERTAD1, SERTAD3, BLVRB

## EYE COLOR (SATURATION)
Genes: TYRP1, SLC24A5, MPST, SLC45A2, DSTYK, SERPINI1, OCA2, HERC2

## EYE COLOR (BRIGHTNESS)
Genes: IRF4, TYRP1, SLC24A5, SLC45A2, DSTYK, TYR, OCA2, HERC2

## SEVERE APLASTIC ANEMIA
Genes: HLA-DQA2, HLA-DPB1, HLA-B, EPSTI1, CIB4, FBN2, HLA-DQB2, ZMAT4

## TREATMENT RESPONSE FOR SEVERE SEPSIS
Genes: NKX2-6, STARD3NL, TANK, MRTFA, DRD1

## CUTANEOUS MASTOCYTOSIS
Genes: RPTN, PRPF31, EGLN1, CYP2B6, BTN2A1, ABCA2, PDE4DIP, OR51Q1

## OCCIPITAL LOBE VOLUME
Genes: FGFRL1, CENPW, THBS3, DACT1, DAAM1, RSPO3

